GO term: dol-P-Man:Man(3)GlcN-acyl-PI alpha-1,2-mannosyltransferase activity
Species: Rattus norvegicus
Database: Gene Ontology annotations
Description: Catalysis of the transfer of an alpha-D-mannosyl residue from dolichol-P-mannose to Man(3)-GlcN-acyl-PI, forming an alpha-(1->2)-D-mannosyl-D-mannose linkage. This transfers a fourth mannose to the GPI precursor, which is only present in some organisms/cell types.
Identifier: GO:0120565
Synonyms: glycosylphosphatidylinositol-mannosyltransferase IV activity; GPI-MT-IV activity
Parent terms: is a alpha-1,2-mannosyltransferase activity; is a GPI mannosyltransferase activity
Aspect: molecular function
Evidence codes: ISO sequence orthology

Genes annotated directly (1):
- Pigz (phosphatidylinositol glycan anchor biosynthesis, class Z): enables, ISO
